# PMC10354099-41392 2023 1487 MOESM6 ESM.xlsx-Table S5 DEG List-shATF1 DN

Organism: Homo sapiens
Source: Enrichr library Rummagene signatures
Set type: gene sets mined from supplementary tables of open-access papers
Resource: https://rummagene.com/

Labelled down (196):
ACBD7, ADGRV1, AFAP1L1, ALG10, ALG10B, AMER1, ANKRD40, ARG2, ARHGAP1, ARHGAP9, ARHGEF5, ARNT2, ASNS, ASTE1, ATF1, BLM, CA9, CALB2, CALML4, CBARP, CCDC15, CD83, CDH24, CDK15, CDK16,
CEBPA, CEMIP, CEP78, CERKL, CFAP20DC, CHAC1, CHAF1B, CLCN5, CMTM1, CNIH2, CRYL1, CSF1R, CTH, CXCL1, CXCL2, CXCL3, CYP2S1, CYTH4, DAAM2, DDN, DES, DHRS13, DSC2, DTNB, DUSP9,
E2F2, EEF2KMT, EFHD1, EGR1, ENO2, ENOX1, ESCO2, ETNK2, EVL, EXO5, EXOSC8, FAM86B1, FAM86B2, FAXC, FBLIM1, FLNC, FMNL3, FOSL1, G0S2, GALNT6, GINS2, GPR160, GPR176, GPR19, GPR3,
GPT2, GRB7, GSTM1, GSTM5, GUCY1B1, H1-0, H4C1, H4C11, H4C12, H4C13, H4C14, H4C15, H4C16, H4C2, H4C3, H4C4, H4C5, H4C6, H4C8, H4C9, HMGA1, HPCAL4, IGFBP2, IL11, IL17RD,
INHBE, JDP2, JPH2, KCNK2, KHSRP, KIF21B, LCP1, LEF1, LHX4, LMNB2, LPAR1, LZTS1, MAP3K21, MFAP3L, MMD, MNX1, MRPS28, MT1X, MT2A, MVB12B, MYADM, NIPAL1, NME1, NRM, PABPC4L,
PAGR1, PARD6A, PCDHB2, PCDHGA11, PDE4B, PHGDH, POLA1, POLR3G, PPFIA4, PRKAR2B, PSAT1, PSMC3IP, PTN, RARA, RASSF2, RASSF5, REEP1, RFC3, RFX2, RHBDD1, RIMS2, RNF150, ROBO4, RRM2, RRP1,
RUMY1, RUMY2, RUMY3, RUMY4, RUNDC3B, S1PR2, SBK1, SCARA3, SEMA6B, SHANK3, SKA3, SLC16A10, SLC1A4, SLC29A1, SLC30A3, SLC39A1, SLC7A5, SLITRK5, SLX4, SMAD9, SP6, SPC24, SRRM3, STPG1, TCF19,
TCF7, TENT4A, TEX30, TIGD3, TMCC2, TMEM107, TMEM117, TMEM216, TMEM97, TMOD1, TP73, TRIB3, TSPAN33, TTC39C, TYMS, UCN2, WNT5B, YY2, ZNF185, ZNF365, ZNRF3

Study: PMC10354099
